RAB24
Homo sapiens, Harmonizome dataset Pathway Commons Protein-Protein Interactions

RAB24, member RAS oncogene family. RAB24 is a small GTPase of the Rab subfamily of Ras-related proteins that regulate intracellular protein trafficking (Olkkonen et al., 1993 [PubMed 8126105]).[supplied by OMIM, Aug 2009] (NCBI Entrez Gene Database, 53917)

Link: http://www.ncbi.nlm.nih.gov/gene/53917
Set type: interacting protein
Association: protein-protein associations from low-throughput or high-throughput protein-protein interaction data
Measurement: association by data aggregation

Genes (12):
- UBC (ubiquitin C)
- KRT82 (keratin 82)
- RBSN (rabenosyn, RAB effector)
- KRT33B (keratin 33B)
- GDI1 (GDP dissociation inhibitor 1)
- KRT31 (keratin 31)
- NSF (N-ethylmaleimide sensitive factor, vesicle fusing ATPase)
- GDI2 (GDP dissociation inhibitor 2)
- KRT85 (keratin 85)
- KRT36 (keratin 36)
- KRT35 (keratin 35)
- KRT27 (keratin 27)
